microRNA set: Tln1
Species: Homo sapiens
Database: miEAA, NPInter mature

microRNAs (3):
- hsa-miR-186-3p
- hsa-miR-25-3p
- hsa-miR-760
